Viral_Sun01_27genes_Cell
Homo sapiens, GeneSigDB

TABLE 3. Expression Profile of Cell Cycle-Related Genes in BC-2 Cells and Its Effect by MAP30 VLE  very low expression; LE  low expression; ME  moderate expression; HE  high expression

Tissue: Viral
Study organism: Human
Platform: Custom cDNA Array
Source paper: PMID 11573962, Table31

Genes (23):
ACTB, CCNA2, CCNC, CCND2, CCND3, CCNE1, CDK1, CDK2, CDK6, CDKN1A, CDKN1C, CDKN2D, Cycle-Related, E2F1, EGR1, GADD45A, GAPDH, MDM2, PCNA, RB1, SKP1, SKP2, TP53
